# Benign familial infantile epilepsy ORPHA:306

Organism: Homo sapiens
Source: Enrichr library Orphanet Augmented 2021
Set type: genes associated with a disease
Resource: http://www.orphadata.org/

Genes (105):
TMEM179 FMN2 OLFM3 CPLX2 ELAVL3 CLVS2 SULT4A1 ST8SIA3 SH3GL2 PPFIA2 OPCML KCNQ2 KCTD16 SCN2A TCEAL5 GRID2 MMD2 TMEM151B SNAP91 ASIC2 TMEM59L ADCYAP1R1 UNC13A CA10 ERC2
GAP43 KCNQ3 ANK2 CSRNP3 SYT1 APLP1 CACNG7 NYAP1 NXPH1 SCRT1 PAK5 PLPPR4 SNCB LRRTM1 SLITRK1 NRXN2 TCEAL2 GRIA2 GDAP1L1 STMN2 ABI2 SYNPR NCAN MAP2 GRIA4
SYT4 NOL4 GABRG2 TTBK1 SCN8A CNTN2 KCNJ9 PURG BRSK1 CTNNA2 KIF5A CELF5 VSTM2B STMN4 NSG2 ZDHHC22 HPCA TAGLN3 PLPPR5 NEFM ATRNL1 GRM3 CDK5R2 SEPTIN3 KCNC1
CAMKV ASTN1 LRRC4B ADGRB3 LRRTM3 ACTL6B SLC8A2 BRINP1 CELF3 NDRG4 LHFPL4 CLIP3 CTNND2 KIF1A PNMA2 NACAD PTPN5 PRRT2 NRXN1 INA BSN GRM5 PCDH8 ATP2B3 SNAP25
PSD2 ADCY8 ADGRA1 C11orf87 CACNA1B
